Disease: mucopolysaccharidosis Ih
Species: Xenopus tropicalis
Database: Alliance of Genome Resources disease annotations
Description: A mucopolysaccharidosis I characterized by a severe phenotype that includes dysostosis multiplex, cognitive impairment, heart disease, respiratory problems, corneal clouding, hepatosplenomegaly, coarse facies and reduced life expectancy that has material basis in homozygous or compound heterozygous mutation in the IDUA gene on chromosome 4p16.3.
Identifier: DOID:0111390
Synonyms: dysostosis multiplex; dysostosis multiplex syndrome; Gargoylism; Gargoylisms; Hurler's Disease; Hurler's Syndrome
Parent terms: is a autosomal recessive disease; is a mucopolysaccharidosis I
Evidence codes: IEA electronic annotation

Associated genes (1):
- idua (alpha-L-iduronidase): implicated via orthology, IEA based on IDUA (Hsa)
